microRNA set: GO0043392 negative regulation of dna binding
Species: Homo sapiens
Database: miEAA, miRWalk GO mature

microRNAs (69):
hsa-miR-26a-5p, hsa-miR-500a-5p, hsa-miR-320a-3p, hsa-miR-877-3p, hsa-miR-30e-3p, hsa-miR-375-3p, hsa-miR-137-3p, hsa-miR-196a-5p, hsa-miR-128-3p, hsa-miR-124-3p, hsa-miR-324-5p, hsa-miR-26b-5p, hsa-miR-34b-3p, hsa-miR-148b-3p, hsa-miR-195-5p, hsa-miR-330-5p, hsa-miR-215-5p, hsa-let-7b, hsa-miR-92a-3p, hsa-miR-373-3p, hsa-miR-30a-5p, hsa-miR-9-5p, hsa-let-7e-5p, hsa-let-7e, hsa-let-7c-5p,
hsa-miR-98-5p, hsa-miR-16-5p, hsa-miR-204-5p, hsa-let-7c, hsa-miR-34a-5p, hsa-let-7d-5p, hsa-miR-149-5p, hsa-miR-338-3p, hsa-miR-193b-3p, hsa-miR-125b-5p, hsa-miR-370-3p, hsa-miR-29c-3p, hsa-miR-378a-3p, hsa-miR-185-5p, hsa-let-7a-5p, hsa-let-7g-5p, hsa-miR-15a-5p, hsa-let-7f-5p, hsa-miR-326, hsa-miR-760, hsa-let-7b-5p, hsa-miR-744-5p, hsa-miR-122-5p, hsa-miR-101-3p, hsa-miR-1-3p,
hsa-miR-192-5p, hsa-let-7g, hsa-miR-324-3p, hsa-miR-130b-3p, hsa-miR-19b-3p, hsa-miR-103a-3p, hsa-miR-135a-5p, hsa-miR-23b-3p, hsa-miR-155-5p, hsa-miR-29b-3p, hsa-miR-342-3p, hsa-miR-335-5p, hsa-miR-93-5p, hsa-miR-21-5p, hsa-miR-34c-5p, hsa-miR-520h, hsa-miR-331-3p, hsa-miR-100-5p, hsa-miR-24-3p
